Organism: Homo sapiens
Source: TFLink, small-scale evidence

Targets (1):
- CNP (2',3'-cyclic nucleotide 3' phosphodiesterase): inferred by curator [TRRUST]; PMID 29087512, 20802130

Transcription factor: TSC22D1 (TSC22 domain family member 1)
